Organism: Mus musculus
Source: UniBind robust binding sites (part 4 of 5)
Method: ChIP-seq peaks with a well-placed motif match, within 1000 bases of a transcription start site; from most of the collection's experiments

Genes with a site, most supported first, continued:
Gstt3, Gm20441, Gstt2, Gm16220, Dip2a, Lss, Pcbp3, Sumo3, Gm49325, Ube2g2, Icosl, Pwp2, Gm47495, Madcam1, Tpgs1, Gm17134, Tmem259, ENSMUSG00000095615, Cnn2, Abca7, Gamt, Rps15, Tcf3, Abhd17a, Csnk1g2,
Ap3d1, Gadd45b, Eef2, Apba3, Mrpl54, Pip5k1c, Dohh, Smim24, Nfic, Gna15, Gm46194, AU041133, Tdg, Nfyb, 1700028I16Rik, Eid3, Chst11, ENSMUSG00000088270, Gm37908, 4930463O16Rik, Fhl4, Abtb3, Ascl4, Timp3, ENSMUSG00000054027,
Igf1, Sycp3, Gm24119, Gm47084, ENSMUSG00000098394, ENSMUSG00000099136, Rmst, ENSMUSG00000098662, Gm47993, Cfap54, Gm32468, Mir1931, Elk3, Gm17745, Mir7688, Hal, Gm16155, Tmcc3os, ENSMUSG00000088608, Gm48874, Gm48882, Cradd, Mrpl42, Gm47667, Gm47671,
Gm47708, Eea1, 4930459C07Rik, Mir3966, ENSMUSG00000112082, Gm20110, Gm35722, Rassf9, Gm8768, Lin7a, Ppp1r12a, E2f7, Gm48851, ENSMUSG00000088553, Gm25117, Gm30262, ENSMUSG00000112430, Gm20758, Caps2, Gm47524, Tbc1d15, Lgr5, Ptprr, ENSMUSG00000093404, Cnot2,
Myrfl, ENSMUSG00000112627, Cct2, Yeats4, Gm48772, Gm32141, Gm32235, Kifc5c-ps, Rap1b, ENSMUSG00000112711, 4933411E08Rik, Gm4065, Gm33677, ENSMUSG00000112683, ENSMUSG00000111972, Grip1os1, Llph, ENSMUSG00000088924, ENSMUSG00000112757, Lemd3, Gns, Tbk1, Mir8104, ENSMUSG00000112237, ENSMUSG00000112208,
Gm24179, Eef1akmt3, Arhgef25, Kif5a, Dctn2, Ddit3, Mbd6, ENSMUSG00000092384, LOC139637967, ENSMUSG00000098057, R3hdm2, Stat6, Hsd17b6, Gm23241, Gm26347, Smarcc2, Mir8105, Gm9176, Rab5b, Cdk2, Rdh5, Patz1, Gm11945, ENSMUSG00000088519, Smtn,
4921536K21Rik, Dusp18, Gm11956, Uqcr10, Cabp7, Ewsr1, Rhbdd3, ENSMUSG00000118486, Mrps24, Aebp1, Gck, Ykt6, Zmiz2, Ppia, Gm24000, Igfbp3, Hus1, Zpbp, ENSMUSG00000085652, Gm12006, Vstm2a, Fbxo48, Eldr, Pno1, Dnaaf10,
Gm12021, 8430419K02Rik, 4933406G16Rik, Rab1a, Sertad2, Ugp2, Gm12043, Tmem17, ENSMUSG00000085803, Gm12055, Gm24917, Zrsr1, Commd1, Ahsa2, 1700030C12Rik, Gm47279, ENSMUSG00000089103, Sanbr, Papolg, Ccdc85a, Efemp1, Mtif2, ENSMUSG00000087474, Asb3, Erlec1,
Gm38061, 4930524B15Rik, Nsg2, Rhbdf1, Hbq1b, Ubtd2, Stk10, Npm1, Ranbp17, Pank3, Tenm2, Nudcd2, Hmmr, Gabra6, Ccnjl, Pwwp2a, Ttc1, Adra1b, ENSMUSG00000082750, ENSMUSG00000086981, Sgcd, Rack1, Gm25296, Gm12185, Tgtp1,
Btnl9, Tbc1d9b, Mgat4b, Grm6, Zfp2, Zfp354b, Msantd5, Platr20, ENSMUSG00000093734, Phykpl, Hnrnpab, ENSMUSG00000108218, Vdac1, Gm12208, Gm25930, Septin8, Carinh, Gm50459, 4933405E24Rik, Fnip1, Lyrm7os, Tnip1, Ccdc69, Gm22884, Gm12238,
Gria1, Sap30l, 2010001A14Rik, Gm12249, Mrpl22, H3f4, Snap47, Jmjd4, Zfp867, ENSMUSG00000084145, Gm12262, ENSMUSG00000108457, 1700007J10Rik, Cops3, Rasd1, 4930412M03Rik, Alkbh5, ENSMUSG00000094278, Llgl1, Aldh3a2, Slc47a2, Slc47a1, Gm12278, Snord49b, Snord49a,
2410006H16Rik, Tvp23b, Pmp22, Hs3st3a1, Arhgap44, Myocd, Dnah9, Gm12296, Tmem220, Adprm, Sco1, ENSMUSG00000085479, Usp43, Ntn1, Ccdc42, Ndel1, ENSMUSG00000088910, Slc25a35, Aurkb, Borcs6, 9130213A22Rik, Cyb5d1, Naa38, Wrap53, Trp53,
Mir467f, Sox15, Eif4a1, Fgf11, Spem3, Tmem256, Tmem95, Gps2, Eif5a, Ctdnep1, Elp5, Asgr1, Alox12e, Arrb2, Vmo1, Pfn1, Spag7, Inca1, Rpain, Nup88, Smim48, ENSMUSG00000111450, Pimreg, Txndc17, 4933427D14Rik,
Gm57849, ENSMUSG00000086951, ENSMUSG00000089224, Or3a1b, Rap1gap2, Mettl16, Rpa1, Smyd4, Rflnb, Timm22, Bhlha9, Cpd, Blmh, Abhd15, Gm10392, Dhrs13, Dhrs13os, Mir144, ENSMUSG00000070065, ENSMUSG00000104813, D11Bhm181e, Gm22947, ENSMUSG00000085941, Ksr1, ENSMUSG00000055072,
Nf1, Gm11199, Omg, ENSMUSG00000083395, Rhbdl3, Cdk5r1, Myo1d, Asic2, Tmem132e, Nle1, ENSMUSG00000111857, Slfn9, Slfn10, Gm48434, Slfn3, Heatr6, ENSMUSG00000085235, Ddx52, Acaca, Lhx1os, Ggnbp2, Znhit3, Usp32, Chct1, Ppm1d,
Mir5110, Ints2, Gm11478, Ypel2, Gm22387, Gdpd1, Trim37, ENSMUSG00000095969, ENSMUSG00000096205, ENSMUSG00000088184, ENSMUSG00000098925, ENSMUSG00000105115, Or4d1, Gm15892, Vezf1, Mrps23, Gm15893, Msi2, Scpep1, 2210409E12Rik, Gm11496, ENSMUSG00000085798, Tom1l1, Nme1, Nme1-nme2,
Luc7l3, Epn3, Mycbpap, Chad, Gm11541, Tmem92, Col1a1, ENSMUSG00000089404, Ppp1r9b, Samd14, Pdk2, Dlx3, Dlx4os, Nxph3, Phb1, Gm9796, Gip, Snf8, Calcoco2, Nfe2l1, Pnpo, Mir8103, Mir7235, Mrpl45, Arhgap23,
Pip4k2b, Mir8102, Lasp1, Stard3, 1700003D09Rik, Nr1d1, Rara, Top2a, Igfbp4, Krt20, Krt23, Krtap3-3, Gm11939, Gm14188, Gm53036, Nkiras2, Coasy, Tubg2, Plekhh3, Wnk4, ENSMUSG00000080839, Nbr1, Tmem106a, ENSMUSG00000085594, Dusp3,
Mpp3, Mpp2, Hdac5, Mir8101, Grn, ENSMUSG00000076129, Spata32, ENSMUSG00000085733, Lrrc37, Wnt9b, Crhr1, ENSMUSG00000106014, LOC115487808, Ace, Ace3, Map3k3, Ddx42, Gm23645, Prr29, Tex2, Polg2, 1810010H24Rik, E030025P04Rik, Wipi1, Gm11697,
Abca8b, ENSMUSG00000087259, ENSMUSG00000078251, Mtnap1, ENSMUSG00000085844, Gm11691, 4932435O22Rik, Fdxr, Armc7, ENSMUSG00000081376, Sumo2, Erln, Recql5, Sap30bp, Galk1, H3f3b, Trim47, Mrpl38, ENSMUSG00000064588, Qrich2, Gm11739, Snord1a, Snord1b, Jmjd6, Mettl23,
ENSMUSG00000088529, Mir6516, Gm34418, Tmc6, ENSMUSG00000087486, Gm11726, Cyth1, Cant1, C1qtnf1, Cbx4, Mir1932, Cep131, ENSMUSG00000043993, Fscn2, Notum, Dus1l, Hexd, Fn3krp, Gm48511, ENSMUSG00000112105, Gm48001, ENSMUSG00000088207, Atad2b, Ldah, ENSMUSG00000112694,
Hs1bp3, Wdr35, Gm48791, Rdh14, Gm48886, Kcns3, 9530020I12Rik, Smc6, Gen1, Vsnl1, Mycn, Gm24208, Gm48480, Gm26449, Gm4804, Trib2, ENSMUSG00000097580, Gm48605, Gm36495, Gm48291, Slc66a3, Atp6v1c2, Gm49697, ENSMUSG00000062352, Klf11,
Gm48896, Mboat2, 2900060N12Rik, Id2, Gm47733, 4930549C15Rik, Cmpk2, ENSMUSG00000094002, Gm4166, ENSMUSG00000089583, Pxdn, ENSMUSG00000088872, Gm32443, Gm24613, ENSMUSG00000112567, Bcap29, Gm25913, Prkar2b, Gm16267, F730043M19Rik, Gm18025, ENSMUSG00000065195, Sostdc1, ENSMUSG00000114135, ENSMUSG00000113343,
Gm18939, Gm17024, Lrrn3, Gm48518, Nova1, 3110039M20Rik, 1810007C17Rik, Scfd1, Ap4s1, Hectd1, Gpr33, Nubpl, Egln3, Mettl28, Srp54a, Ppp2r3c, Ralgapa1, ENSMUSG00000046747, Gm25917, Gm19990, Mbip, ENSMUSG00000112626, Nkx2-1, C87198, Pax9,
Slc25a21, Prps1l3, Foxa1, Ttc6, ENSMUSG00000097443, Mia2, Gm7753, Gm4806, Fkbp3, Wdr20rt, Mdga2, Mgat2, Rpl36al, 9330151L19Rik, Gm49383, Arf6, ENSMUSG00000052673, Vcpkmt, Sos2, L2hgdh, Dmac2l, Cdkl1, ENSMUSG00000020992, ENSMUSG00000113572, ENSMUSG00000113278,
Six4, Mnat1, Gm48653, Gm48656, Syt16, Gm39473, Gm47689, Gm47526, Zbtb25, Plekhg3, Fntb, Churc1, Gpx2, Fut8, Plek2, Plekhh1, Pigh, ENSMUSG00000112708, Gm17195, Vti1b, Rdh11, 9430078K24Rik, ENSMUSG00000111933, ENSMUSG00000112545, ENSMUSG00000097729,
Gm47766, Gm3693, Slc8a3, Med6, Ttc9, Zfyve1, Gm29361, Gm47666, Riox1, Gm26571, Ltbp2, ENSMUSG00000113249, Gm26531, ENSMUSG00000091942, Irf2bpl, Ism2, Gm8557, Snw1, Eif1ad19, ENSMUSG00000113089, Gm46998, ENSMUSG00000080680, ENSMUSG00000086689, ENSMUSG00000066389, 4930474N09Rik,
Gm47177, ENSMUSG00000114190, 1700064M15Rik, Efcab11, Gm10433, Ccdc88c, Trip11, ENSMUSG00000093579, Cpsf2, Gm16339, Rin3, Mir1936, Lyset, Moap1, Fam181a, Gm29508, Ddx24, Serpina3h, ENSMUSG00000021101, Glrx5, ENSMUSG00000113722, Tunar, Atg2b, Gskip, Gm17033,
Cyp46a1, Slc25a29, Begain, Meg3, Gm34785, Dync1h1, Gm35558, ENSMUSG00000098618, Zfp839, Rps19-ps6, Rcor1, Exoc3l4, Mark3, 2810029C07Rik, Rd3l, Gm38123, Adss1, Brf1, 9230104M06Rik, Tex22, Crip2, Ighv9-4, Ighv8-1, ENSMUSG00000102301, Ighv1-12,
Zfp386, Cdca7l, Dnah11, Gm49602, Gm27236, Gdi2, Tasor2, Akr1c14, ENSMUSG00000086265, Gm46401, Pitrm1, Idi1, Gm48574, Gm48890, Gm48870, Gm48888, Lgals8, Lyst, B3galnt2, ENSMUSG00000077802, Gm30893, AW209491, Gm26645, Gli3, ENSMUSG00000097806,
Gm48928, Mplkip, Gm48754, Yae1d1, Amph, Trgv7, Trgv1, Sfrp4, Gm47606, Gm47665, Or2ad1, Trim27, Nkapl, Zkscan4, H2ac13, H2bc13, ENSMUSG00000105014, H3c10, H4c12, H3c11, ENSMUSG00000081576, Pom121l2, H2ac12, ENSMUSG00000104608, ENSMUSG00000082869,
Vmn1r190-ps, Vmn1r219, Vmn1r222, Btn1a1, ENSMUSG00000104750, H3c8, H3c7, H2bc9, H2bc8, H2ac8, H2bc7, H2ac7, ENSMUSG00000105924, H4c4, H1f2, Ripor2, ENSMUSG00000085603, Gm11365, Mboat1, Exoc2, Gmds, ENSMUSG00000113965, Serpinb1a, Gm26701, Prpf4b,
ENSMUSG00000113170, 4930529N20Rik, Gm48763, ENSMUSG00000114746, ENSMUSG00000100932, ENSMUSG00000100022, Gm47734, Riok1, Cage1, ENSMUSG00000114300, Gm9979, Gm47061, Gm35160, Elovl2, Hivep1, Sirt5, ENSMUSG00000112983, Gm33195, Gm47805, Jarid2, Dtnbp1, ENSMUSG00000113553, Mylip, Fam8a1, Nup153,
A930002C04Rik, ENSMUSG00000114810, A330033J07Rik, Ptpdc1, ENSMUSG00000113037, Barx1, Wnk2, Susd3, Ippk, Aspn, Cenpp, Nol8, Nxnl2, Gm47554, Auh, Msx2, Gm34022, Hrh2, Arl10, Gprin1, Gm31188, Uimc1, Rab24, Slc34a1, Ddx46,
Gm47071, Neudnr, Cxcl14, Lect2, Gm48176, Hnrnpa0, 1700066J03Rik, Mir7-1, Slc28a3, Gm40968, ENSMUSG00000114526, Spata31d1e, Gm48396, ENSMUSG00000080666, ENSMUSG00000113566, Zfp808, ENSMUSG00000096098, Gm47586, Gm47603, Gm47602, Habp4, Gm46424, Gm53045, Ctsl, Gm48170,
ENSMUSG00000113559, Uqcrb, Ramacl, Zfp457, Zfp595, Zfp874a, Gm38307, Zfp87, Gm26965, Zfp748, 9430065F17Rik, Zfp738, Zfp65, Zfp273, BC048507, Fastkd3, Mtrr, Gm48676, Tent4a, ENSMUSG00000051805, ENSMUSG00000113796, Irx2, ENSMUSG00000093587, Eprn, Slc12a7,
Nkd2, Trip13, Brd9, Pdcd6, Gm8227, Cast, Pcsk1, Gpr150, Arb2a, Nr2f1, Nr2f1os, Polr3g, Mblac2, Acot12, 4833422C13Rik, Rasgrf2, Serinc5, ENSMUSG00000114823, Gm30155, Dmgdh, Bhmt2, Gm32351, Gfm2, Nsa2, Gm48049,
Fcho2, Gm47057, ENSMUSG00000103545, Mccc2, Pik3r1, ENSMUSG00000114846, ENSMUSG00000087860, Gm47849, Trim23, Cwc27, Srek1ip1, Gm25631, Htr1a, ENSMUSG00000114422, Dimt1, 3830408C21Rik, Gm31452, Smim15, ENSMUSG00000114519, Depdc1b, ENSMUSG00000090358, Map3k1, Gm15326, Gm15322, Gm37427,
Il31ra, Ddx4, Mcidas, Hspb3, Ndufs4, Mocs2, Gm10734, Parp8, Hcn1, Mrps30, Gm10732, Gm48342, Zbtb35, Tcstv1a, Gm16741, Abhd6, Pxk, ENSMUSG00000114532, Cfap20dc, 4930455B14Rik, Hmgb3-ps, Ptprg, Fezf2, Gm11100, Atxn7,
Gm48857, Il3ra, Gm48860, Oxsm, Gm47794, Gm7089, ENSMUSG00000114252, Gm21738, D14Ertd670e, Gm24912, Gm48394, Ecd, Fam149b, ENSMUSG00000114937, Cfap70, 1810062O18Rik, Pofut4, Vcl, Zfp503, Gm10248, ENSMUSG00000090381, Polr3a, Gm32224, Gm47921, Ppif,
Anxa11, Gm18578, Appl1, Ccdc66, Erc2, Gm18398, Cacna2d3, Gm47414, ENSMUSG00000114553, Glt8d1, Spcs1, Uqcc5, Nt5dc2, Capn7, ENSMUSG00000057606, Gm18909, Ncoa4, Gm23946, Timm23, Parg, Gm7707, Ogdhl, Ercc6, 3425401B19Rik, Gm28651,
Gprin2, Gm18813, 9230112D13Rik, A930038B10Rik, Ghitm, ENSMUSG00000089021, Gm49080, ENSMUSG00000115354, Gm49142, Gm16976, Ptger2, ENSMUSG00000096383, Gm15222, Bmp4, Gm48933, Cnih1, Gmfb, Samd4, ENSMUSG00000115410, Gm49134, Gch1, Mapk1ip1l, ENSMUSG00000114977, Gm49189, Fbxo34,
Gm49307, Gm49152, Rpl19-ps3, Gm36146, Parp2, Rpph1, Klhl33, Rnase6, Ang2, Vmn2r-ps111, Vmn2r-ps110, Mettl17, Zfp219, Hnrnpc, Or10g3b, Traj59, Traj58, Traj60, Traj55, Traj5, ENSMUSG00000115270, Prmt5, Haus4, 4931414P19Rik, ENSMUSG00000040840,
Slc7a8, Gm17772, Rnf212b, Gm49130, Nrl, Pck2, Psme1, Ltb4r2, Nfatc4, Gm48925, Mcpt8, Gzmd, Parp4, Pspc1, Zmym5, 2410022M11Rik, ENSMUSG00000087941, Gm22218, Zmym2, Zdhhc20, Gm48453, 1700129C05Rik, Cdadc1, Shisa2, Gm19716,
ENSMUSG00000075288, Mir719, Mtmr6, Amer2, Sacs, Trim13, ENSMUSG00000097997, ENSMUSG00000098626, Gm37820, ENSMUSG00000115531, Gucy1b2, ENSMUSG00000084465, Ctsb, Gata4, Msra, Mir3078, Gm20111, Gm48299, Fzd3, Ephx2, Gm5464, Pnma2, Dock5, Nefl, R3hcc1,
9930012K11Rik, Phyhip, Fhip2b, Mlnr-ps, Gm49293, Gm49164, Siah3, Cog3, Gm25517, 1700108F19Rik, Gm48968, Ccdc122, Lacc1, ENSMUSG00000084431, Gm30584, Kbtbd6, ENSMUSG00000093684, ENSMUSG00000097927, ENSMUSG00000115455, Tdrd3, Gm49218, Scel, D130079A08Rik, Obi1, Mir6390,
ENSMUSG00000092664, Gpr180, 1700044C05Rik, Abcc4, Cldn10, ENSMUSG00000077661, ENSMUSG00000115146, ENSMUSG00000102112, Gm49236, Gm6254, Zic5, Itgbl1, Fgf14, Fbxo4, Plcxd3, Rpl37, Dab2, Nup155, Ranbp3l, 4930556M19Rik, ENSMUSG00000115151, Gm49106, Gm49107, Npr3, Gm5144,
Sub1, ENSMUSG00000115441, ENSMUSG00000115017, Cdh6, Cdh12, ENSMUSG00000091194, Myo10, Gm6576, Gm19883, Dnah5, Dap, Ropn1l, Gm49208, Mtdh, Rida, Pop1, ENSMUSG00000115345, Fbxo43, Gm22979, Polr2k, Ankrd46, Pabpc1, Gm15940, ENSMUSG00000115009, Azin1,
Slc25a32, Dcaf13, ENSMUSG00000115069, ENSMUSG00000097232, Tmem74, Gm19235, Ebag9, ENSMUSG00000114976, Eif3h, Utp23, Aard, Ext1, Enpp2, Taf2, Dscc1, Col14a1, Mtbp, Mrpl13, Sntb1, Gm49235, Zhx2, Zhx1, Gm29394, Ntaq1, Tyw2,
Ndufb9, Tatdn1, Zfp572, Washc5, Nsmce2, Gm19510, Gm25875, ENSMUSG00000116498, Gsdmc, Gm49241, Efr3a, ENSMUSG00000092454, Hhla1, Tg, Ndrg1, ENSMUSG00000091412, ENSMUSG00000116289, St3gal1, Mir30b, Peg13, Gm7908, Dennd3, Slc45a4, Gm37042, Mroh6,
Gfus, Zfp707, Sack1h, Iqank1, Puf60, ENSMUSG00000115332, Oplah, Gpaa1, Cyc1, Tssk5, Mroh1, Catsperq, Vps28, Tonsl, Ppp1r16a, Slc33a2, Lrrc24, Zfp647, Gm35933, Gm24056, ENSMUSG00000116413, Apol10b, Apol8, Myh9, Gm49490,
Nol12, Gcat, Eif3l, Slc16a8, Lgals1-ps2, ENSMUSG00000115971, Gm59337, Snord83b, Mgat3, Tnrc6b, Gm49522, Slc25a17, Rbx1, ENSMUSG00000091198, Ep300, ENSMUSG00000080527, ENSMUSG00000103520, Rangap1, Gm17597, Polr3h, Csdc2, Xrcc6, Desi1, Cenpm, Septin3,
Smdt1, Gm20324, Tcf20, Mir3080, Nfam1, Poldip3, Rnu12, ENSMUSG00000116338, Ttll1, Samm50, Parvb, Shisal1, Fbln1, Gm49539, Lncppara, ENSMUSG00000086424, Gm49467, Brd1, Zbed4, Pim3, Tymp, Cpt1b, Cpne8, Lrrk2, Muc19,
Pdzrn4, Gxylt1, Yaf2, ENSMUSG00000116190, Gm49445, Ano6, ENSMUSG00000097643, Gm49173, 4833422M21Rik, Scaf11, Gm41392, Rpap3, Pfkm, Asb8, Ccdc184, Adcy6, Gm34152, Wnt10b, ENSMUSG00000116223, Tuba1c, Spats2, Gm25999, Gm49458, Fmnl3, Faim2,
Smarcd1, Cox14, Cers5, Gm25897, ENSMUSG00000090500, Gm49474, Pou6f1, Cela1, Slc4a8, Scn8a, Acvr1b, Nr4a1, ENSMUSG00000105236, Zfp740, Rarg, Espl1, Gm49479, ENSMUSG00000088286, Tarbp2, ENSMUSG00000052414, Atp5mc2, Hoxc9, Hoxc5, Mir615, Cmarr,
Mir148b, Gm49482, Gtsf2, Zfp174, Zfp597, Naa60, Gm20695, Trap1, Tfap4, Gm15835, Cdip1, Mgrn1, Rogdi, Abat, Pmm2, Tmem186, ENSMUSG00000116525, Gm49448, Rpl39l, Tvp23a, Dexi, Gm49960, Litaf, ENSMUSG00000076258, Bfar,
Pphln1-ps1, Pla2g10, Pla2g10os, Ntan1, Mpv17l, Pdxdc1, ENSMUSG00000116324, ENSMUSG00000080704, Mzt2, ENSMUSG00000077350, Gm49521, Top3b, 2610318N02Rik, Mir301b, Sdf2l1, Ccdc116, Hic2, Gm49573, Snap29, Pi4ka, ENSMUSG00000116936, Trmt2a, Comt, Iglj3, Iglc3,
Iglj3p, Map6d1, ENSMUSG00000116913, Abcf3, Gm15760, Ece2, Rps10-ps2, Mir7680, Magef1, ENSMUSG00000068487, ENSMUSG00000084511, Gm24201, Snora81, Snord2, ENSMUSG00000104599, Gm6640, Gm46545, Gm24440, Mir28a, A230028O05Rik, Plaat1, Atp13a5, Gm26834, Gm26569, Gm20040,
ENSMUSG00000101888, Tmem44, Gm49755, ENSMUSG00000098403, Apod, Gm536, Pigz, Gm49731, Pigx, Cep19, Dynlt2b, Gm26769, Rubcn, Iqcg, Rpl35a, Mir1947, Sema5b, Gm49730, Cstdc5, Casr, Gm49662, Ildr1, ENSMUSG00000116797, Fbxo40, Ndufb4,
Lrrc58, Maats1os, Tmem39a, Lsamp, 4932412D23Rik, Gm9968, Ccdc191, Qtrt2, Cfap44, Mir3081, Gm16011, Tmprss7, Tagln3, Plcxd2, Dppa4, Gm26369, ENSMUSG00000116919, Tmem45a, Gm15839, Gm15840, Lnp1, St3gal6, Epha3, 4930453N24Rik, Zfp654,
Cggbp1, Htr1f, Gbe1, Gm15555, Nrip1, ENSMUSG00000100857, Gm31258, Mir99a, Mirlet7c-1, E330011O21Rik, Cxadr, Gm5676, ENSMUSG00000110358, Gm6032, Gm49228, App, Cyyr1, ENSMUSG00000116556, Gm32865, Cct8, B130034C11Rik, Gm24891, 2310079G19Rik, Krtap13-20, Eva1c,
Gm49613, Gm49614, Olig2, ENSMUSG00000065811, ENSMUSG00000085337, Dnajc28, Itsn1, Atp5po, ENSMUSG00000087190, Smim11, Fam243, Cbr1, Cbr3, Gm49620, ENSMUSG00000076304, Gm48979, Hlcs, Vps26c, Gm15340, Lca5l, B3galt5, Pcp4, ENSMUSG00000117000, Fam3b, Mx2,
C2cd2, Zbtb21, B230307C23Rik, ENSMUSG00000097874, Gm41517, ENSMUSG00000101133, Tmem242, Gm26622, Synj2, Tulp4, 4930452A19Rik, Agpat4, Map3k4, 4732491K20Rik, C030013G03Rik, Airn, ENSMUSG00000117061, Mas1, Acat2, ENSMUSG00000085705, Dact2, Gm34510, ENSMUSG00000116851, Pdcd2, Gm7177,
ENSMUSG00000116940, Gm7483, Vmn1r-ps144, Vmn1r234, ENSMUSG00000093788, Zfp52, 9330136K24Rik, ENSMUSG00000117013, Zfp40, Tnfrsf12a, Cldn6, Gm25092, ENSMUSG00000095266, Pdpk1, Abca3, Abca17, Pkd1, Nherf2, Npw, Zfp598, Hs3st6, Hagh, Fahd1, Ube2i, ENSMUSG00000117577,
Gm50026, Gng13, ENSMUSG00000117741, Metrn, Jmjd8, Gm49983, Fam234a, Gm50274, Gm8225, Gm17218, Atp6v0e, Crebrf, Phf1, Gm50316, Mir7214, Gm10505, Hmga1, Gm49774, Anks1, Tcp11, Gm50238, Gm49897, Scube3, ENSMUSG00000002250, Fkbp5,
Srpk1, Srsf3, Gm16196, ENSMUSG00000117007, Pi16, ENSMUSG00000117592, Pim1, Tbc1d22bos, Mir7667, Gm50016, Gm50245, Glo1, ENSMUSG00000118157, Pknox1, ENSMUSG00000088406, ENSMUSG00000097305, Wiz, Cyp4f15, Zfp952, Or10h28, Nfilz, Adamts10, Pram1, Cd320, Daxx,
BC051226, Zbtb22, Mir219a-1, Gm26940, Col11a2, Gm20460, Zbtb12, Slc44a4, Ddah2, Mpig6b, Csnk2b, Gpank1, Prrc2a, Gm23442, Atp6v1g2, Nfkbil1, Ddx39b, Gm22589, Ddr1, ENSMUSG00000086867, Flot1, Mdc1, Nrm, ENSMUSG00000049832, Prr3,
H2-T24, H2-M11, Gm20453, Gm25973, Gabbr1, Esp24, ENSMUSG00000118642, Gm49834, Tnfrsf21, Clic5, 1600014C23Rik, Mrps18a, Gtpbp2, Dlk2, Zfp318, Dnph1, Mea1, Klhdc3, Pex6, Pex39, Taf8, Ccnd3, Usp49, Tomm6, Tomm6os,
Mdfi, Gm15556, Gm49893, Unc5cl, Lrfn2, ENSMUSG00000117009, Gm49906, Tbc1d5, ENSMUSG00000102973, ENSMUSG00000102212, ENSMUSG00000117111, Kat2b, 1700025K24Rik, Rpl21-ps6, Zfp119b, Yju2, Gm16712, Chaf1a, Dpp9, Safb, Rpl36, Nrtn, Mllt1, Clpp, Gtf2f1,
ENSMUSG00000109739, Slc25a23, Trip10, A930002H24Rik, Pja2, Dreh, 4930583I09Rik, Ralbp1, Gm49871, ENSMUSG00000117335, Ankrd12, Gm49927, Washc1, ENSMUSG00000117296, Gm49937, Rab12, Zbtb14, Gm41609, Gm49902, ENSMUSG00000117315, Gm49910, Emilin2, Gm49916, ENSMUSG00000089105, Gm15641,
Ypel5, Birc6, Ttc27, ENSMUSG00000117540, ENSMUSG00000087959, Cebpzos, Cebpz, Ndufaf7, Cyp1b1, ENSMUSG00000088453, Cdkl4, C230072F16Rik, Gm19689, ENSMUSG00000117509, Pkdcc, Gm24240, ENSMUSG00000117611, Plekhh2, 1110020A21Rik, Prepl, Camkmt, ENSMUSG00000098323, Six3, Gm28528, Prkce,
ENSMUSG00000071036, Gm50008, Pigf, Cript, ENSMUSG00000117361, ENSMUSG00000117414, Gm50040, 1700116H05Rik, Nrxn1, Gm1976, Jcad, Zfp438, 4921524L21Rik, ENSMUSG00000117359, Gm50081, Gm7527, Thoc1, Abhd3, 4930563E18Rik, Mir1b, ENSMUSG00000095438, Mir1a-2, Gm25289, Rmc1, Ankrd29,
E430002N23Rik, Gm50083, ENSMUSG00000077588, Asxl3, Zfp24, Slc39a6, Elp2, Fhod3, ENSMUSG00000054745, Gm24246, Bin1, Wdr36, Srp19, ENSMUSG00000084467, Cdc25c, ENSMUSG00000097755, Fam53c, Gm50145, ENSMUSG00000062742, Gm36989, Spata24, Gm50318, Ecscr, Ube2d2a, Cxxc5,
Gm50405, Nrg2, Pfdn1, Eif4ebp3, Sra1, E230025N22Rik, Pcdha2, Gm37753, Pcdha6, Pcdhb2, Pcdhb17, Pcdhb22, Slc25a2, Pcdhga3, Pcdhga7, Pcdhgc3, BC037039, Arap3, ENSMUSG00000118056, ENSMUSG00000088384, Ndfip1, Yipf5, Kctd16, Gm31019, Lars1,
ENSMUSG00000092935, Pou4f3, Ppp2r2b, Dpysl3, Jakmip2, Ythdc2, Gm4840, ENSMUSG00000088804, Cdo1, Dtwd2, Gm16283, Gm33732, Zfp608, Gm4221, Gm24514, ENSMUSG00000118141, Gm6944, Megf10, Fbn2, Slc27a6, Chsy3, Smim3, Slc6a7, Cdx1, ENSMUSG00000093026,
Mir378a, Gm8755, Csnk1a1, Grpel2, 1500015A07Rik, Fbxo38, Spink10, Spink7, Apcdd1, Gm50128, Napg, ENSMUSG00000084642, Onecut2, Mir122, ENSMUSG00000118163, Gm22567, Gm50115, Gm50160, Mc4r, Chmp1b, Gm50169, Prelid3a, Mex3c, Myo5b, Lipg,
2010010A06Rik, Ctif, Zbtb7c, Smad2, Atp5f1a, Haus1, Pstpip2, F830208F22Rik, ENSMUSG00000087838, ENSMUSG00000117759, Gm36627, Gm50193, Adnp2, Rbfaos, Hsbp1l1, Slc66a2, ENSMUSG00000092973, Atp9b, Gm50290, Gm50297, Mbp, ENSMUSG00000100430, Gm50413, ENSMUSG00000118200, ENSMUSG00000089760,
Neto1, Socs6, Dok6, Kmt5b, ENSMUSG00000117779, Chka, ENSMUSG00000082848, Acy3, Cabp2, Pitpnm1, Carns1, ENSMUSG00000117718, Ankrd13d, Sptbn2, Bbs1, Mrpl11, Rin1, Tmem151a, Pacs1, Gal3st3, Sart1, Tsga10ip, Drap1, Ccdc85b, Mus81,
ENSMUSG00000117966, Cfl1, Ap5b1, Ehbp1l1, ENSMUSG00000043488, Neat1, Tigd3, Capn1, Syvn1, Gm52998, Znhit2, Vps51, Majin, Gpha2, Ppp2r5b, Rasgrp2, Rps6ka4, Gpr137, Bad, Vegfb, Stip1, Naa40, Gm17227, Spindoc, Slc22a28,
Slc22a29, ENSMUSG00000118280, Slc22a30, ENSMUSG00000110298, ENSMUSG00000086174, Stx5a, Zbtb3, Bscl2, Gng3, Ints5, Eef1g, Asrgl1, ENSMUSG00000024658, ENSMUSG00000080659, Gm50343, Fth1, ENSMUSG00000064032, Fen1, Gm50205, Tkfc, Vwce, Ccdc86, Ms4a7, ENSMUSG00000099757, Oosp1,
Patl1, Dtx4, Zfp91, Lpxn, Gm44505, Or10q12, ENSMUSG00000109530, Or9i16, Gna14, ENSMUSG00000098298, Carnmt1, Trpm6, Rorb, Anxa1, Cemip2, Trpm3, 2410080I02Rik, Gm41821, Mamdc2, Apba1, ENSMUSG00000096796, Pabir1, Pip5k1b, ENSMUSG00000117979, Gm17800,
Smarca2, Slc1a1, Rcl1, Insl6, Plgrkt, Cd274, ENSMUSG00000117964, Ermp1, Gldc, Minpp1, Gm54639, Pten, Rnls, Stambpl1, Kif20b, ENSMUSG00000117865, ENSMUSG00000087783, Gm50112, Lgi1, ENSMUSG00000114796, Frat2, Zdhhc16, Exosc1, Hps1, Gm16244,
Gm47938, ENSMUSG00000092250, Nkx2-3, 4933403J19Rik, Bloc1s2, Scd1, Gm50337, Gm5246, Lzts2, Sfxn3, Tlx1, Gm50196, Armh3, 4930505N22Rik, Ldb1, Elovl3, Psd, Sufu, ENSMUSG00000118040, Nt5c2, Gm50339, Gsto2, Gm25644, Gm30381, ENSMUSG00000088855,
Smndc1, Smc3, Gm50402, Adra2a, Dclre1a, Nhlrc2, Gm32492, Vwa2, 4930449E18Rik, Fhip2a, B230217O12Rik, ENSMUSG00000087002, Gfra1, Mir3086, Vax1, Pdzd8, ENSMUSG00000053117, Eif3a, Sfxn4, Prdx3, Grk5, Mplkipl1, Fam171a1, Olah, Dclre1c,
Fam107b, ENSMUSG00000086018, Camk1d, Echdc3, Usp6nl, Gm13391, Atp5f1c, Kin, Gm13261, Gm37881, Gm37824, Gm37811, Slc39a12, Arl5b, Nsun6, Gm13330, ENSMUSG00000081619, Commd3, Spag6, Carlr, Armc3, Gm13346, ENSMUSG00000083373, Gm13411, Psd4,
Noxa1, Grin1os, Uap1l1, Fcnaos, Dnlz, ENSMUSG00000086779, Sec16a, 0610009E02Rik, Gm24134, Olfm1, Ppp1r26, Pierce1, Gtf3c5, Gm22675, Gm13385, Med27, Mir133c, Slc27a4, Cercam, ENSMUSG00000039798, Sptan1, Set, Nup188, Dolk, Cstad,
Ntmt1, Prrx2, ENSMUSG00000084143, Hmcn2, Fibcd1, ENSMUSG00000090157, ENSMUSG00000050592, Plpp7, Golga2, St6galnac6, Ak1, Tor2a, ENSMUSG00000085987, Mapkap1, Fbxw2, Traf1, Stom, Lhx6, Or1j10, Rabgap1, Strbp, Gm13584, ENSMUSG00000085201, ENSMUSG00000107468, ENSMUSG00000065127,
Gm24467, Kynu, Arhgap15os, Mir5129, ENSMUSG00000099117, Gm13479, Epc2, Lypd6, Gm13488, ENSMUSG00000083449, Nmi, Rif1, Arl5a, A430018G15Rik, Rprm, ENSMUSG00000084938, 4930555B11Rik, Atp5k-ps4, 5330411J11Rik, Wdsub1, Marchf7, Pla2r1, Tbr1, ENSMUSG00000087518, Dpp4,
Fign, Grb14, Scn3a, Scn1a, Gm13629, Gm13627, Scn7a, Gm26743, Gm13614, Phospho2, Klhl23, Ssb, Gad1, Slc25a12, Dlx1, Dlx1as, Rpl36a-ps4, Sp3, Gm11084, Ola1, Atf2, Atp5mc3, Hoxd11, Mtx2, Gm13652,
ENSMUSG00000100303, ENSMUSG00000082152, ENSMUSG00000086813, Ift70a1, Cyct, Osbpl6, Fkbp7, Plekha3, ENSMUSG00000081611, Zfp385b, Cwc22, Pde1a, Itgav, Gm13684, Calcrl, ENSMUSG00000077382, P2rx3, Gm13712, Fads2b, Or8aa1-ps1, ENSMUSG00000081762, Or5d35, Or5d46, Or4c101, Or4c114,
Or4c15b, Or4c52, Or4x6, Kbtbd4, Ndufs3, Psmc3, Gm13778, Madd, Nr1h3, Gm23390, Arhgap1, Zfp408, Mdk, Dgkz, Mir1955, Phf21a, Pex16, Frey1, Cry2, Slc35c1, Prdm11, Tspan18, Mir7001, Cd82, Hsd17b12,
2810002D19Rik, Lrrc4c, Gm17075, Gm10801, ENSMUSG00000085110, ENSMUSG00000083306, Cat, Abtb2, Caprin1, Cd59a, Gm13885, Tcp11l1, Pin1rt1, Depdc7, ENSMUSG00000098946, ENSMUSG00000099166, ENSMUSG00000099243, ENSMUSG00000098459, Them7, ENSMUSG00000093363, Dnajc24, ENSMUSG00000074981, BB218582, ENSMUSG00000082066, ENSMUSG00000083424,
Gm20638, Lin7c, Or4f60, Nop10, Katnbl1, Ryr3, Dph6, Gm13972, Gm13976, 4930528P14Rik, Cdin1, Gm13977, ENSMUSG00000086328, ENSMUSG00000086462, ENSMUSG00000080747, Plcb2, Disp2, Gm14091, ENSMUSG00000084015, Dll4, Gm14207, Chp1, Exd1, Gm25857, Mapkbp1,
Gm28042, ENSMUSG00000087458, Jmjd7, Pla2g4b, Vps39, Capn3, Haus2, Lrrc57, Tmem62, ENSMUSG00000105465, Trp53bp1, Map1a, Gm14978, Pdia3, Catsper2, Ell3, ENSMUSG00000087767, Ctdspl2, Mageb3, Eif3j1, ENSMUSG00000104603, Trim69, Duoxa1, Sema6d, Myef2,
Ctxn2, Secisbp2l, Cops2, Dtwd1, ENSMUSG00000089480, Slc27a2, Gabpb1, ENSMUSG00000098024, Sppl2a, Snrnp200, 1810024B03Rik, Gpat2, Gm52974, Zfp661, Mrps5, Mall, Nphp1, Acoxl, Bcl2l11, ENSMUSG00000080789, Mertk, Chchd5, ENSMUSG00000103532, Slc20a1, Gm56350,
A730036I17Rik, ENSMUSG00000087528, Ckap2l, Gm14023, Il1a, Tgm3, Pced1a, Oxt, Atrn, ENSMUSG00000085566, Cenpb, Gm14233, Cds2, Lrrn4, Plcb1, Plcb4, Pak5, Ankef1, ENSMUSG00000085911, Sel1l2, Pcsk2, Pcsk2os1, Dstn, Snx5, Mgme1,
Dtd1, ENSMUSG00000088711, Gm11763, ENSMUSG00000092758, Xrn2, 6430503K07Rik, Zfp1004, Apmap, Acss1, E130215H24Rik, Nanp, Scrt2, Tbc1d20, Rbck1, Gm14164, 6820408C15Rik, Zcchc3, ENSMUSG00000093306, Bcl2l1, Plagl2, Bpifb5, Snta1, E2f1, Pxmp4, Zfp341,
ENSMUSG00000097602, Chmp4b, Gm14216, a, Ahcy, ENSMUSG00000109877, Itch, Dynlrb1, Map1lc3a, Ncoa6, Acss2, Mipep-ps, Procr, Mmp24, Uqcc1, Gm15557, Cpne1, Rbm12, Gm28036, Nfs1, Romo1, Rbm39, Dlgap4, 4930405A21Rik, ENSMUSG00000098755

Transcription factor: Otx2 (orthodenticle homeobox 2)
